Organism: Homo sapiens
Source: Harmonizome dataset HMDB Metabolites of Enzymes
Set type: metabolite
Association: protein-metabolite associations by manual literature curation
Measurement: association by literature curation

Genes (34):
- P4HB (prolyl 4-hydroxylase subunit beta)
- LPL (lipoprotein lipase)
- APOB (apolipoprotein B)
- CEL (carboxyl ester lipase)
- CPT1B (carnitine palmitoyltransferase 1B)
- PNPLA4 (patatin like domain 4, phospholipase and triacylglycerol lipase)
- APOE (apolipoprotein E)
- MOGAT3 (monoacylglycerol O-acyltransferase 3)
- APOC3 (apolipoprotein C3)
- CETP (cholesteryl ester transfer protein)
- PLB1 (phospholipase B1)
- APOA5 (apolipoprotein A5)
- APOA4 (apolipoprotein A4)
- MOGAT1 (monoacylglycerol O-acyltransferase 1)
- MOGAT2 (monoacylglycerol O-acyltransferase 2)
- CPT2 (carnitine palmitoyltransferase 2)
- LIPG (lipase G, endothelial type)
- PNLIPRP1 (pancreatic lipase related protein 1)
- LIPC (lipase C, hepatic type)
- LIPF (lipase F, gastric type)
- PNLIP (pancreatic lipase)
- MGLL (monoglyceride lipase)
- APOA1 (apolipoprotein A1)
- PNLIPRP2 (pancreatic lipase related protein 2 (gene/pseudogene))
- LIPE (lipase E, hormone sensitive type)
- CD36 (CD36 molecule (CD36 blood group))
- DGAT1 (diacylglycerol O-acyltransferase 1)
- LIPA (lipase A, lysosomal acid type)
- PNPLA3 (patatin like domain 3, 1-acylglycerol-3-phosphate O-acyltransferase)
- SLC27A1 (solute carrier family 27 member 1)
- MTTP (microsomal triglyceride transfer protein)
- CPT1A (carnitine palmitoyltransferase 1A)
- CES1 (carboxylesterase 1)
- DGAT2 (diacylglycerol O-acyltransferase 2)

Gene list: TG(18:1(9Z)/20:5(5Z,8Z,11Z,14Z,17Z)/22:6(4Z,7Z,10Z,13Z,16Z,19Z))
Link: http://www.hmdb.ca/metabolites/HMDB50239
